Organism: Homo sapiens
Source: Harmonizome dataset HMDB Metabolites of Enzymes
Set type: metabolite
Association: protein-metabolite associations by manual literature curation
Measurement: association by literature curation

Genes (13):
ACP5, RFK, ACP1, ACP2, BLVRB, MTHFR, MAOA, ACP6, ACP3, SLC22A6, SLC52A1, PYGL, ACP4

Set: Riboflavin
D-Ribitol in which the hydroxy group at position 5 is substituted by a 7,8-dimethyl-2,4-dioxo-3,4-dihydrobenzo[g]pteridin-10(2H)-yl moiety. It is a nutritional factor found in milk, eggs, malted barley, liver, kidney, heart, and leafy vegetables, but the richest natural source is yeast. The free form occurs only in the retina of the eye, in whey, and in urine; its principal forms in tissues and cells are as flavin mononucleotide and flavin-adenine dinucleotide. (Chemical Entities of Biological Interest Ontology, CHEBI_17015)
Link: http://www.hmdb.ca/metabolites/HMDB00244
